Organism: Homo sapiens
Source: Enrichr library Transcription Factor PPIs
Set type: proteins that physically interact with the named protein or belong to its complex

Genes (17):
- SIRT7 (sirtuin 7)
- RPS6KA3 (ribosomal protein S6 kinase A3)
- MAP1LC3A (microtubule associated protein 1 light chain 3 alpha)
- PCLAF (PCNA clamp associated factor)
- SUMO1 (small ubiquitin like modifier 1)
- NXF1 (nuclear RNA export factor 1)
- FOXP3 (forkhead box P3)
- RBM15B (RNA binding motif protein 15B)
- HDAC3 (histone deacetylase 3)
- TPM1 (tropomyosin 1)
- ELAVL1 (ELAV like RNA binding protein 1)
- PRKCA (protein kinase C alpha)
- PHLPP1 (PH domain and leucine rich repeat protein phosphatase 1)
- UBE3C (ubiquitin protein ligase E3C)
- MAPK8 (mitogen-activated protein kinase 8)
- RRN3 (RNA polymerase I transcription factor RRN3)
- UBC (ubiquitin C)

Gene list: RBM15
